# DBIRD complex

Organism: Homo sapiens
Source: Gene Ontology annotations
Aspect: cellular component
Evidence codes: IBA biological aspect of ancestor; IDA direct assay; IPI physical interaction

A protein complex that associates with mRNP particles and RNA polymerase II and is proposed to integrate transcript elongation with the regulation of alternative splicing. In humans it is composed of the proteins KIAA1967/DBC1 and ZNF326/ZIRD.

Genes annotated directly (2):
- CCAR2 (cell cycle and apoptosis regulator 2): part of, IDA PMID:22446626; IPI PMID:22446626
- ZNF326 (zinc finger protein 326): part of, IDA PMID:22446626; IPI PMID:22446626; IBA

Identifier: GO:0044609
Parent terms: is a intracellular protein-containing complex
